Organism: Gallus gallus
Source: Gene Ontology annotations
Aspect: molecular function
Evidence codes: IBA biological aspect of ancestor; IEA electronic annotation

Genes annotated directly (1):
- PRLR: enables, IBA; IEA

GO term: prolactin receptor activity
Combining with prolactin and transmitting the signal from one side of the membrane to the other to initiate a change in cell activity.
Identifier: GO:0004925
Parent terms: is a cytokine receptor activity
